Organism: Homo sapiens
Source: DISEASES (Jensen lab), experiments channel; confidence from 1 to 5

Genes annotated directly: confidence 1, TIGA (7):
BAIAP2L2, MAFF, MTAP, PICK1, PLA2G6, SLC16A8, TMEM184B

Term: skin benign neoplasm
A benign proliferation in the skin.
Identifier: DOID:3165
Synonyms: benign neoplasm of skin; benign tumor of skin
Parent terms: is a integumentary system benign neoplasm; is a Skin Neoplasms
